Organism: Homo sapiens
Source: Human Phenotype Ontology gene annotations

Genes with this phenotype in their diseases (1):
- UROS (uroporphyrinogen III synthase): congenital erythropoietic porphyria (OMIM:263700)

Phenotype: Pink urine
An abnormal pink color of urine.
Identifier: HP:0032001
Parent terms: is a Abnormal urinary color
